# p58ipk

Organism: Homo sapiens
Source: Harmonizome dataset GeneRIF Biological Term Annotations
Set type: biological term
Association: gene-biological term associations from literature-supported statements describing functions of genes
Measurement: association by literature curation

Genes (10):
CA4 DDIT3 DNAJB1 DNAJC3 EIF2AK2 EIF2AK4 EIF2S1 ERP29 MAPK14 SREBF1
